Phenotype: abnormal primitive streak formation
Species: Mus musculus
Database: Mouse Genome Informatics, Mammalian Phenotype annotations of single-gene genotypes
Description: anomaly in the establishment of the midline ridge of embryonic epiblast that later develops into mesoderm and endoderm
Identifier: MP:0002230
Parent terms: is a abnormal primitive streak morphology
Child terms with annotated genes: failure of primitive streak formation (91)

Genes whose perturbation gives this phenotype (30):
- Acvr1 (activin A receptor, type 1): Acvr1<tm1Bhr>/Acvr1<tm1Bhr> PMID:10479450; Acvr1<tm1Enl>/Acvr1<tm1Enl> PMID:10226013
- Amn (amnionless): Amn<amn>/Amn<amn> PMID:9851841
- Bld (blind): Bld/Bld PMID:448262
- Borcs6 (BLOC-1 related complex subunit 6): Borcs6<tm1.1(KOMP)Vlcg>/Borcs6<tm1.1(KOMP)Vlcg> PMID:35726782
- Bptf (bromodomain PHD finger transcription factor): Bptf<Gt(A012C04)Wrst>/Bptf<Gt(A012C04)Wrst> PMID:18794365
- Brca1 (breast cancer 1, early onset): Brca1<tm1Cxd>/Brca1<tm1Cxd> PMID:9872327
- Cripto (cripto, EGF-CFC family member): Cripto<tm1Eda>/Cripto<tm1Eda> PMID:18268105
- Ddx6 (DEAD-box helicase 6): Ddx6<em1.2Ysa>/Ddx6<em1.2Ysa> PMID:36197846
- Dhx9 (DExH-box helicase 9): Dhx9<tm1Ehl>/Dhx9<tm1Ehl> PMID:9811865
- Drap1 (DR1 associated protein 1): Drap1<tm1Mms>/Drap1<tm1Mms> PMID:12471260
- Foxa2 (forkhead box A2): Foxa2<tm1Jrt>/Foxa2<tm1Jrt> PMID:8069909; Foxa2<tm1Jrt>/Foxa2<tm1Jrt> PMID:11291865
- Gdf3 (growth differentiation factor 3): Gdf3<tm1Mms>/Gdf3<tm1Mms> PMID:16368929; Gdf3<Gt(AD0857)Wtsi>/Gdf3<Gt(AD0857)Wtsi> PMID:17936261
- Hnf4a (hepatic nuclear factor 4, alpha): Hnf4a<tm1Dnl>/Hnf4a<tm1Dnl> PMID:7958910
- Ldb1 (LIM domain binding 1): Ldb1<tm1Lmgd>/Ldb1<tm1Lmgd> PMID:12490556
- Lhx1 (LIM homeobox protein 1): Lhx1<tm1Bhr>/Lhx1<tm1Bhr> PMID:11291865
- Mesp1 (mesoderm posterior 1): Mesp1/Mesp2<tm1Ysa>/Mesp1/Mesp2<tm1Ysa> PMID:10887078
- Mesp2 (mesoderm posterior 2): Mesp1/Mesp2<tm1Ysa>/Mesp1/Mesp2<tm1Ysa> PMID:10887078
- Mrpl41 (mitochondrial ribosomal protein L41): Mrpl41<em1(IMPC)Bay>/Mrpl41<em1(IMPC)Bay>
- Nckap1 (NCK-associated protein 1): Nckap1<khlo>/Nckap1<khlo> PMID:16831833
- Nodal (nodal growth differentiation factor): Nodal<tm1.1Dbc>/Nodal<tm1.1Dbc> PMID:16950123
- Otx2 (orthodenticle homeobox 2): Otx2<tm1Sla>/Otx2<tm1Sla> PMID:8565836; Otx2<tm1Sla>/Otx2<tm1Sla> PMID:11291865
- pr (porcine tail): pr/pr
- Rac1 (Rac family small GTPase 1): Rac1<tm2Tyb>/Rac1<tm2Tyb> PMID:20689803
- Rps6ka6 (ribosomal protein S6 kinase A6): Rps6ka6<Gt(RRS057)Byg>/Y
- T (brachyury, T-box transcription factor T): T/T; T<Wis>/T<Wis> PMID:12140191
- t (t-complex): t<w18>/t<w18>
- Tcf7l1 (transcription factor 7 like 1 (T cell specific, HMG box)): Tcf7l1<tm2Efu>/Tcf7l1<tm2Efu> PMID:14668413
- Tlx2 (T cell leukemia, homeobox 2): Tlx2<tm1Ut>/Tlx2<tm1Ut> PMID:9550720
- Tpt1 (tumor protein, translationally-controlled 1): Tpt1<tm1.1Yen>/Tpt1<tm1.1Yen> PMID:17475776
- Wnt5a (WNT family member 5A): Wnt5a<tm1Amc>/Wnt5a<tm1Amc> PMID:10021340

Further genes annotated to more specific terms (86):
- Hsp90b1 (heat shock protein 90, beta (Grp94), member 1)
- Ndufs8 (NADH:ubiquinone oxidoreductase core subunit S8)
- Bcs1l (BCS1 homolog, ubiquinol-cytochrome c reductase complex chaperone)
- Sdhaf2 (succinate dehydrogenase complex assembly factor 2)
- Txnrd1 (thioredoxin reductase 1)
- Mrpl44 (mitochondrial ribosomal protein L44)
- Hars2 (histidyl-tRNA synthetase 2)
- Nup54 (nucleoporin 54)
- Usp39 (ubiquitin specific peptidase 39)
- Ska2 (spindle and kinetochore associated complex subunit 2)
- Tfap2c (transcription factor AP-2, gamma)
- Srf (serum response factor)
- Clpx (caseinolytic mitochondrial matrix peptidase chaperone subunit)
- Pnn (pinin)
- Uqcr10 (ubiquinol-cytochrome c reductase, complex III subunit X)
- Ndufa9 (NADH:ubiquinone oxidoreductase subunit A9)
- Trim33 (tripartite motif-containing 33)
- Mrps18c (mitochondrial ribosomal protein S18C)
- Mrps22 (mitochondrial ribosomal protein S22)
- Sptssa (serine palmitoyltransferase, small subunit A)
- Prickle1 (prickle planar cell polarity protein 1)
- Timm22 (translocase of inner mitochondrial membrane 22)
- Fgfr1 (fibroblast growth factor receptor 1)
- Ramac (RNA guanine-7 methyltransferase activating subunit)
- Myl1 (myosin, light polypeptide 1)
- Wls (wntless WNT ligand secretion mediator)
- Bmp4 (bone morphogenetic protein 4)
- Ext2 (exostosin glycosyltransferase 2)
- Washc4 (WASH complex subunit 4)
- Tomm70a (translocase of outer mitochondrial membrane 70A)
- Elof1 (ELF1 homolog, elongation factor 1)
- Mtx2 (metaxin 2)
- Hemk2 (HemK methyltransferase 2, ETF1 glutamine and histone H4 lysine)
- Bmpr1a (bone morphogenetic protein receptor, type 1A)
- Pkm (pyruvate kinase, muscle)
- Mtpap (mitochondrial poly(A) polymerase)
- Rab10 (RAB10, member RAS oncogene family)
- Pknox1 (Pbx/knotted 1 homeobox)
- Eipr1 (EARP complex and GARP complex interacting protein 1)
- Chd8 (chromodomain helicase DNA binding protein 8)
- Mob4 (MOB family member 4, phocein)
- B4gat1 (beta-1,4-glucuronyltransferase 1)
- Smad2 (SMAD family member 2)
- Foxd3 (forkhead box D3)
- Dpy30 (dpy-30, histone methyltransferase complex regulatory subunit)
- Ubiad1 (UbiA prenyltransferase domain containing 1)
- Snrnp40 (small nuclear ribonucleoprotein 40 (U5))
- Mesd (mesoderm development LRP chaperone)
- Rab11a (RAB11A, member RAS oncogene family)
- Ccdc59 (coiled-coil domain containing 59)
- Hlcs (holocarboxylase synthetase (biotin- [propriony-Coenzyme A-carboxylase (ATP-hydrolysing)] ligase))
- Bmpr2 (bone morphogenetic protein receptor type 2)
- Acvr1b (activin A receptor, type 1B)
- Wdr25 (WD repeat domain 25)
- Ccdc93 (coiled-coil domain containing 93)
- Smad4 (SMAD family member 4)
- Dolk (dolichol kinase)
- Ddx59 (DEAD box helicase 59)
- Mrpl3 (mitochondrial ribosomal protein L3)
- Cenpo (centromere protein O)
- Ipo11 (importin 11)
- Rps27 (ribosomal protein S27)
- Mrps25 (mitochondrial ribosomal protein S25)
- Sepsecs (Sep (O-phosphoserine) tRNA:Sec (selenocysteine) tRNA synthase)
- Fastkd5 (FAST kinase domains 5)
- Ap2s1 (adaptor-related protein complex 2, sigma 1 subunit)
- Tsg101 (tumor susceptibility gene 101)
- Mars2 (methionine-tRNA synthetase 2 (mitochondrial))
- Pik3c3 (phosphatidylinositol 3-kinase catalytic subunit type 3)
- 2310011J03Rik (RIKEN cDNA 2310011J03 gene)
- Ndufa11 (NADH:ubiquinone oxidoreductase subunit A11)
- Wnt3 (WNT family member 3)
- Isca1 (iron-sulfur cluster assembly 1)
- Nfe2l1 (nuclear factor, erythroid derived 2,-like 1)
- Macf1 (microtubule-actin crosslinking factor 1)
- Taf13 (TATA-box binding protein associated factor 13)
- Nars2 (asparaginyl-tRNA synthetase 2 (mitochondrial)(putative))
- Actr8 (ARP8 actin-related protein 8)
- Tpk1 (thiamine pyrophosphokinase)
- Ylpm1 (YLP motif containing 1)
- Exosc1 (exosome component 1)
- Mrpl22 (mitochondrial ribosomal protein L22)
- Efl1 (elongation factor like GTPase 1)
- Glrx3 (glutaredoxin 3)
- Ext1 (exostosin glycosyltransferase 1)
- Trim59 (tripartite motif-containing 59)
